neuron projection extension
Danio rerio, Gene Ontology annotations

Long distance growth of a single neuron projection involved in cellular development. A neuron projection is a prolongation or process extending from a nerve cell, e.g. an axon or dendrite.

Identifier: GO:1990138
Synonyms: neuron process extension; neuron protrusion extension; neuronal cell projection extension
Parent terms: is a developmental cell growth; is a developmental growth involved in morphogenesis; part of neuron projection morphogenesis
Child terms with annotated genes: axon extension (30); dendrite extension (2)
Aspect: biological process
Evidence codes: IBA biological aspect of ancestor; IEA electronic annotation; ISS sequence or structural similarity

Genes annotated directly (5):
- impact (impact RWD domain protein): involved in, ISS
- tnn (tenascin N): involved in, IBA
- nrn1la (neuritin 1-like a): involved in, IBA
- plxna3 (plexin A3): involved in, IEA
- nrn1a (neuritin 1a): involved in, IBA

Further genes annotated to more specific terms (31):
col19a1 col4a5 col4a6 col6a3 cyfip1 dcc fam53b fus gemin2 grnb isl1a isl2a katna1 llph myo10l1 myo10l3 myo9ab plxnb1a plxnb1b robo3 sema5a sema5ba smn1 spast ssna1
tardbpa thsd7aa tmem108 tppp2 trarg1a ubap1
